Organism: Mus musculus
Source: MSigDB 2026.2.Mm, Mammalian Phenotype Ontology

Members (25):
Adra1b Ankfn1 C1ql3 Cacna1b Camk4 Chrna4 Cnr1 Drd1 Drd2 Drd3 Fmr1 Galr1 Galr2 Nacc1 Oprm1 Pdyn Plat Pomc Ppp1r1b Rgs4 Slc18a2 Slc6a3 Tacr1 Tamalin Taok2

Gene set: MP_IMPAIRED_CONDITIONED_PLACE_PREFERENCE_BEHAVIOR
decrease in the ability of an animal to learn and remember an association between a putative rewarding internal state produced by a xenobiotic or drug with a neutral, unchanging environment
Exact source: MP:0009712
